Gene set: hsa-miR-155
Species: Homo sapiens
Database: Harmonizome dataset TargetScan Predicted Nonconserved microRNA Targets
Link: http://www.targetscan.org/cgi-bin/targetscan/vert_70/targetscan.cgi?mirg=hsa-miR-155
Set type: microRNA
Association: target gene-microRNA associations predicted using nonconserved miRNA seed sequences
Measurement: association by computational motif search

Genes (304):
LCORL, MCM8, UBXN8, HNRNPU, GATM, MASTL, ZC2HC1B, SCUBE2, GALT, APAF1, TDRD9, IGF2, ATP2C1, SERPINA10, PLEKHB2, ARVCF, PPM1D, STARD5, CCR9, ZNF83, PTN, KANSL1L, ANAPC16, PTPRQ, ASAP2,
CNOT7, ACSM5, IKBIP, RGP1, ENPP1, ZNF492, FBXL2, REDIC1, OOEP, ACOT12, DIPK1A, ZNF528, PAK5, LRIF1, PSTK, ZNF431, EPM2A, ZNF320, RBP2, PDCD4, PCDHA1, PIWIL3, TYRP1, PLEKHA1, GDPD1,
PCDHA2, PCDHA3, PCDHA6, PCDHA7, ZNF98, PCDHA4, PCDHA5, PCDHA8, PCDHA9, ABCD2, DCUN1D2, ZNF860, PCDHAC1, PCDHA10, FMO5, PCDHA12, PCDHAC2, PCDHA13, TWSG1, PCDHA11, CEP83, IL36G, NARS1, UBQLN1, IL17RB,
VPS36, MSL3, ZNF160, CASTOR3P, GYG1, QKI, GJA5, UBXN2B, AKR7L, NPHS1, ZNF880, SSPN, ABAT, CARD10, ACTR8, FAM199X, TDO2, RTKN2, ZNF561, LHX9, SLC11A2, POTEC, PRKAR1B, ZNF254, LIG4,
SERINC3, SCN7A, CD33, TINAG, JCHAIN, ZNF211, TRIP13, DYRK2, FBXO30, RHBDL2, RAPGEF2, ELMOD1, KLHL42, CCDC170, ARMC2, TTF1, SORCS1, MPHOSPH9, GLUL, ARL6IP5, CEP68, C6orf120, ZNF675, SPIN2A, LRRC70,
CNMD, DUSP14, RCBTB2, CCNJL, SPIN2B, SCG2, ACTL7A, CSNK1A1, NUDT12, KLHL4, TRIM36, AFDN, DPY19L1, NSG2, HMGCS1, DENND1B, ZNF85, VSIG1, VWA8, THSD7B, LRAT, CYP2C9, IFT38, KRCC1, SLC22A2,
SLC26A11, BTBD1, ASF1A, VPS35L, INTS6, KRT222, BET1, ARPC3, MACC1, KBTBD11, SLFN11, TWF1, DMAC1, ST8SIA4, CSRP2, GPRIN3, PLN, TAF5L, TIPARP, GPR65, PRSS12, MARF1, CREBRF, KLRC3, FMNL2,
SLC12A6, FREM1, SARAF, DRD1, TNFAIP8, MTNAP1, RAC1, SGCZ, ZNF562, CCDC82, DBF4, FOXE1, AGPAT5, GLDN, CBR4, TSSK1B, ENSA, GABARAPL1, DPH6, ARHGAP20, RNF26, TBC1D23, PTPRG, SYNRG, BIN2,
IGSF11, SECISBP2, ZNF845, DDX3Y, ACYP1, ELOVL2, SERINC1, ZNF680, HIF1A, GFI1, SH3D19, CYP2U1, HAUS3, SLC15A5, ZNF273, PCSK6, PHF14, ZNF721, ZSCAN12, POMP, TMPRSS11BNL, CDC42EP4, CARS2, TBC1D19, RGS13,
SYPL1, TRIP11, SWSAP1, TLR6, HCN3, TRAPPC13, PCDHB10, CD38, FEM1C, MOCS2, XAF1, ZFAND1, CEP295, MYOZ2, CA6, BIRC3, TYW3, MBNL2, KLHL5, LRRTM4, F2RL2, SCN2A, ABCC9, MGAT2, RAB11FIP2,
DAW1, SPIN4, GLIPR1, PABIR3, DDAH1, ZNF665, MTRNR2L1, FGF14, IL7, GLRA3, PRKDC, RFPL2, TMEM202, ZNF681, CNTN3, CCN1, CD36, USP44, ZNF300, ARHGAP18, STARD8, C10orf90, IRF8, ZNF761, FSTL5,
PF4V1, MAPK10, MRPS27, RPEL1, PTCHD4, RFPL3, RBM47, LRRC49, KIF14, FANCD2, SLC35F6, TBC1D14, ZDHHC2, PDLIM5, RC3H2, DEUP1, WDR17, CLDN8, PAWR, KIF4B, KIF3A, PAK6-AS1, EID2, KLHL31, HECTD2,
POLE3, ZNF260, CTHRC1, LZTFL1
